# chemokine (C-C motif) ligand 19 binding

Organism: Rattus norvegicus
Source: Gene Ontology annotations
Aspect: molecular function
Evidence codes: IBA biological aspect of ancestor; IEA electronic annotation; ISO sequence orthology

Binding to chemokine (C-C motif) ligand 19.

Genes annotated directly (1):
- Ccr7 (C-C motif chemokine receptor 7): enables, IBA; IEA; ISO

Identifier: GO:0035757
Synonyms: CCL19 binding
Parent terms: is a C-C chemokine binding
